aniridia 1
Danio rerio, Alliance of Genome Resources disease annotations

An aniridia that has material basis in heterozygous mutation in the PAX6 gene on chromosome 11p13. Additional ocular anomalies are also common.

Identifier: DOID:0070532
Synonyms: AN1; cataracts, congenital, with late-onset corneal dystrophy
Parent terms: is a autosomal dominant disease; is a aniridia; is a corneal dystrophy; is a cataract
Evidence codes: IEA electronic annotation

Associated genes (2):
- pax6a (paired box 6a): implicated via orthology, IEA based on PAX6 (Hsa), Pax6 (Mmu)
- pax6b (paired box 6b): implicated via orthology, IEA based on PAX6 (Hsa), Pax6 (Mmu)
